Gene set: TG(18:1(11Z)/22:6(4Z,7Z,10Z,13Z,16Z,19Z)/22:5(7Z,10Z,13Z,16Z,19Z))
Species: Homo sapiens
Database: Harmonizome dataset HMDB Metabolites of Enzymes
Link: http://www.hmdb.ca/metabolites/HMDB49678
Set type: metabolite
Association: protein-metabolite associations by manual literature curation
Measurement: association by literature curation

Genes (34):
- APOA1 (apolipoprotein A1)
- APOA4 (apolipoprotein A4)
- APOA5 (apolipoprotein A5)
- APOB (apolipoprotein B)
- APOC3 (apolipoprotein C3)
- APOE (apolipoprotein E)
- CD36 (CD36 molecule (CD36 blood group))
- CEL (carboxyl ester lipase)
- CES1 (carboxylesterase 1)
- CETP (cholesteryl ester transfer protein)
- CPT1A (carnitine palmitoyltransferase 1A)
- CPT1B (carnitine palmitoyltransferase 1B)
- CPT2 (carnitine palmitoyltransferase 2)
- DGAT1 (diacylglycerol O-acyltransferase 1)
- DGAT2 (diacylglycerol O-acyltransferase 2)
- LIPA (lipase A, lysosomal acid type)
- LIPC (lipase C, hepatic type)
- LIPE (lipase E, hormone sensitive type)
- LIPF (lipase F, gastric type)
- LIPG (lipase G, endothelial type)
- LPL (lipoprotein lipase)
- MGLL (monoglyceride lipase)
- MOGAT1 (monoacylglycerol O-acyltransferase 1)
- MOGAT2 (monoacylglycerol O-acyltransferase 2)
- MOGAT3 (monoacylglycerol O-acyltransferase 3)
- MTTP (microsomal triglyceride transfer protein)
- P4HB (prolyl 4-hydroxylase subunit beta)
- PLB1 (phospholipase B1)
- PNLIP (pancreatic lipase)
- PNLIPRP1 (pancreatic lipase related protein 1)
- PNLIPRP2 (pancreatic lipase related protein 2 (gene/pseudogene))
- PNPLA3 (patatin like domain 3, 1-acylglycerol-3-phosphate O-acyltransferase)
- PNPLA4 (patatin like domain 4, phospholipase and triacylglycerol lipase)
- SLC27A1 (solute carrier family 27 member 1)
